# Tetrahydrobiopterin (BH4) Synthesis, Recycling, Salvage And Regulation R-HSA-1474151

Organism: Homo sapiens
Source: Enrichr library Reactome 2022
Set type: genes taking part in a curated pathway
Resource: https://reactome.org/download-data

Genes (10):
AKT1, CALM1, DHFR, GCH1, GCHFR, HSP90AA1, NANOS3, PRKG2, PTS, TACR1
